# phosphatidylinositol-mediated signaling

Organism: Homo sapiens
Source: miEAA, miRPathDB GO Biological process mature

microRNAs (38):
hsa-miR-101-3p hsa-miR-125a-5p hsa-miR-125b-5p hsa-miR-126-3p hsa-miR-130a-3p hsa-miR-133b hsa-miR-135a-5p hsa-miR-138-5p hsa-miR-143-3p hsa-miR-145-5p hsa-miR-146a-5p hsa-miR-146b-5p hsa-miR-152-3p hsa-miR-155-5p hsa-miR-184 hsa-miR-193a-3p hsa-miR-199a-3p hsa-miR-199a-5p hsa-miR-200a-3p hsa-miR-200c-3p hsa-miR-203a-3p hsa-miR-205-5p hsa-miR-206 hsa-miR-21-5p hsa-miR-214-3p
hsa-miR-22-3p hsa-miR-221-3p hsa-miR-27a-5p hsa-miR-29a-3p hsa-miR-29b-3p hsa-miR-301a-5p hsa-miR-34a-3p hsa-miR-34a-5p hsa-miR-378b hsa-miR-422a hsa-miR-451a hsa-miR-494-3p hsa-miR-518c-3p
